ZNF45 (zinc finger protein 45)
Homo sapiens, ChEA3 tissue library, ovary

Content: genes co-expressed with the factor in samples of this tissue

Co-expressed genes (300):
DDX53, OCIAD1, AC104297.1, HNRNPA3P10, FBXO31, OR7E91P, TMEM210, CCR12P, RP11-718B12.1, RP11-399K21.5, RBMXP2, OR7E126P, UQCRHP1, RP11-1042B17.1, RP11-481K16.2, CALY, UCN3, MEAK7, HNRNPA1P58, AC010240.3, OR6L2P, MUC20P1, KLK12, KLRC3, SBK3,
CALCA, TMEM31, OR52Y1P, ASIC4, AGFG2, KRT8P30, PBLD, ATP2C2, AC114755.3, KB-1410C5.1, FEV, SGSM1, BSN, TMEM278, ATP7A, LHFPL4, CDON, TEX13C, CELF3, RP1-203C2.2, SIGLEC17P, ASCL1, CRYBA2, CHMP4BP1, KRTAP2-4,
SLC22A17, RP11-67H24.1, RP11-583F24.6, ARHGEF10, RP11-313I2.13, OR51F3P, ATP6V0CP3, GPR142, MUC13, HLA-J, SERPINA9, GOLGA8T, LY6G5C, VIL1, BCRP1, RP11-312B18.1, SLC25A24P2, OR2A25, FBXL20, ANXA13, RP1-99E18.2, EXO5, CNGB1, RP11-340I6.5, STX7,
FGFR3P5, AC005281.1, ZNF511, INSM1, SPATA17, YRDCP2, OR13Z1P, CIBAR1P2, CDH17, CAPN8, KRT40, RP5-1059H15.1, IHH, AC243687.1, B3GNT6, RPUSD1, RP11-43P8.2, GOLGA6L10, NAT14, ADAM24P, C2CD4B, KPRP, RP11-549B18.3, SUPT20HL2, OR8K4P,
Z95114.7, PEX7, SDHCP4, TEKT5, AC098817.5, HNF4G, ARHGAP42P2, AC115617.2, UGT1A2P, PA2G4P2, HMGB3P2, AC098824.6, CCDC144NL, AC007325.1, UBE2V2P3, CTD-2207L17.1, RP11-368M16.5, KCNH6, VDAC2P1, RP11-722G7.1, KARS1P1, AC018865.5, DUX4L35, RP11-667M19.9, FSD1L,
OR7E41P, CCNG1P1, PTGES3P1, RP11-95P9.1, C2CD4A, AP3M2, CDK2AP2P2, LGALS9DP, ADAM20, WNT9B, GUCY2GP, PTMAP5, RP11-548K12.2, AC002519.6, NANOGP4, SPTBN5, NR2E3, ZNF540, SLC9A7P1, RPLP1P13, AC096664.2, AZGP1P2, FBXW11P1, YRDCP1, MRGPRG,
RP11-322L17.1, TPM3P2, RP11-1319K7.1, RP11-195E2.2, AC017035.2, RPS10P14, NDUFB2P1, ZG16, CD180, C14orf93, KY, BCL2L10, RP11-472F14.4, KRT18P8, LRRC37A14P, RP11-160N1.8, CTD-2571E19.3, SLC13A3, HERC2P5, AL135787.1, BP-21201H5.1, RP5-1022E24.6, OR7E157P, THSD7A, RP11-311D14.1,
OR52L1, ADRB1, OR7E25P, CTD-2006C1.10, BRPF3, ACOT1, HERC2P8, CFAP100, IL18RAP, SCGN, GLDCP1, KRR1P1, HNRNPCP1, ZSWIM8, MAP3K15, AC108925.1, ZNF80, CTD-2651B20.4, FCHSD1, CBFA2T2, DSC2, MRPL43, STX1A, CPLX2, RP11-532F6.2,
ZCCHC4, EMC9, ZNF157, CCT8P1, DPF3, SANBR, XXBAC-B476C20.11, RP11-1267H10.2, CALM2P3, CD300C, TTC36, AC092881.1, CEACAM5, NR0B1, RP11-119H12.1, CAMK2D, RP3-509I19.1, RP11-155G15.3, TRIM31, RPL6P30, PTGIR, MPRIPP1, MTCO3P40, TREML2, IMMTP1,
JAG1, CEACAM1, ZNF329, EIF4BP3, KIAA1614, USP36, RP11-606M12.1, MYO7B, LIPT1P1, KCNJ5, CDK3, HOXB7, DPY19L1P1, CH17-78J1.1, WHAMMP2, KRT17P4, MASP1, EEIG1, NCKAP5L, CT45A2, PAFAH2, AC007229.3, OR7G3, CHORDC2P, AK2P2,
RPL29P32, AC006946.12, RP11-249L12.1, RP11-576C12.1, PTPRN2, RBL2, SLC31A1P1, CLCN4, RP11-51L5.7, RP11-62C3.8, KIF3B, RPL21P5, HMX2, TXLNB, SLC35D3, TUBBP2, ACKR2, H2BC1, ATP6AP1L, SYNDIG1L, HSPA8P4, SRP72P2, MTCO3P31, RP11-8H2.1, LRRC34P1,
TXNDC2, RP11-106E7.1, RS1, CEACAMP6, NRXN1, CEP85L, KRTAP21-4P, PLA2G4F, RP11-184I16.3, RP11-986E7.2, LIPT1, RP11-671E7.1, PRSS41, STARP1, PFN1P8, RPEP3, DNAJC14, MTNR1B, RP11-420K14.6, RP11-134E15.2, PTTG3P, RP11-409K15.1, SPAG16, BRI3BPP1, GKAP1
